Organism: Xenopus laevis
Source: Gene Ontology annotations
Aspect: biological process
Evidence codes: ISS sequence or structural similarity

Genes annotated directly (1):
- slc15a4.L (solute carrier family 15 member 4 L homeolog): acts upstream of or within, ISS

GO term: positive regulation of toll-like receptor 7 signaling pathway
Any process that activates or increases the frequency, rate, or extent of toll-like receptor 7 signaling pathway.
Identifier: GO:0034157
Synonyms: positive regulation of TLR7 signaling pathway; positive regulation of toll-like receptor 7 signalling pathway
Parent terms: is a regulation of toll-like receptor 7 signaling pathway; is a positive regulation of pattern recognition receptor signaling pathway; is a positive regulation of intracellular signal transduction
Regulates: positively regulates toll-like receptor 7 signaling pathway
